# phagosome maturation (GO:0090382)

Organism: Caenorhabditis elegans
Source: WormEnrichr library Coexpression Predicted GO Biological Process 2018
Set type: genes predicted for the term from their co-expression with genes already linked to it

Genes (166):
trk-1, egl-10, plin-1, unc-51, let-526, unc-57, ppm-2, W07E11.1, hlh-30, csk-1, pde-2, pde-3, spk-1, dab-1, vacl-14, tsg-101, egl-21, M03C11.1, snx-27, vhp-1, sma-9, egl-4, syx-2, arx-1, vps-50,
clp-4, rml-1, ubc-20, R08F11.1, pyk-1, magi-1, rab-5, fcho-1, hxk-1, unc-60, acly-1, ikke-1, unc-2, sek-1, nhr-6, ppk-3, etr-1, eat-4, C18B2.4, rimb-1, dhhc-8, tat-1, rrf-2, gei-17, C33A11.2,
ubc-21, C01F1.6, ulp-4, gpb-1, ipla-2, plc-1, sgt-1, nhl-2, bath-44, plx-1, daf-4, lat-1, C18B12.4, ehs-1, egl-27, rsks-1, cdk-12, F18H3.4, alx-1, sax-1, grk-2, psd-1, ckr-2, apa-2, pitr-1,
slfl-5, aex-3, ubc-8, unc-11, sel-11, olrn-1, vab-1, lin-45, lst-4, hda-4, rbc-1, unc-84, atg-18, scrm-1, sel-5, cpt-1, pfn-1, mgl-2, unc-16, rabx-5, rme-4, daf-1, dagl-2, ZC266.1, tol-1,
fbxl-1, hif-1, dgk-1, cebp-1, mtm-6, cdka-1, pkc-1, zyg-11, arl-8, nxf-1, tbc-14, zfp-1, unc-33, daf-5, ctns-1, mboa-2, unc-108, fzr-1, skn-1, wip-1, lin-59, klc-2, ptp-3, zer-1, nipi-3,
trp-2, cyld-1, unc-18, hpo-11, ric-7, daf-8, rab-11.1, egl-8, spl-3, drap-1, C24A8.6, ida-1, dkf-2, itsn-1, camt-1, plst-1, tbc-8, cdc-42, plpp-1.1, vps-15, nhx-4, tbc-13, daf-2, gbb-1, eat-6,
ippk-1, atf-7, tax-6, lip-1, arx-2, gpa-7, tub-2, siah-1, hrdl-1, unc-26, nsf-1, sel-8, mnk-1, gpcp-1, cab-1, unc-34
